# RNA NAD-cap (NMN-forming) hydrolase activity

Organism: Schizosaccharomyces pombe
Source: Gene Ontology annotations
Aspect: molecular function
Evidence codes: IEA electronic annotation; ISS sequence or structural similarity

Catalysis of the reaction: a 5'-end NAD+-phospho-ribonucleoside in mRNA + H2O = a 5'-end phospho-adenosine-phospho-ribonucleoside in mRNA + beta-nicotinamide D-ribonucleotide + 2 H+.

Genes annotated directly (1):
- SPOM_SPBC1778.03C (NADH pyrophosphatase): enables, ISS; IEA

Identifier: GO:0110153
Parent terms: is a pyrophosphatase activity; is a catalytic activity, acting on RNA
